Phenotype: Pugilistic facies
Species: Homo sapiens
Database: Human Phenotype Ontology gene annotations
Description: Coarse facial features reminiscent of those of a boxer.
Identifier: HP:0000339
Synonyms: Boxer-like facial appearance; Pugilistic facial appearance
Parent terms: is a Coarse facial features

Genes with this phenotype in their diseases (2):
- COL2A1 (collagen type II alpha 1 chain): spondyloperipheral dysplasia (OMIM:271700)
- FHL1 (four and a half LIM domains 1): Uruguay faciocardiomusculoskeletal syndrome (OMIM:300280, 3/3)
